Organism: Homo sapiens
Source: DisGeNET, all sources
Class: Neoplastic Process

Score 0.3 or more (5):
- PTCH1 (patched 1)
- SUFU (SUFU negative regulator of hedgehog signaling)
- PTCH2 (patched 2)
- GLI2 (GLI family zinc finger 2)
- PTH (parathyroid hormone)

Score below 0.1, mostly text-mined (69):
TP53, GLI1, SMO, BCL2, F9, LMNA, ROR2, PCNA, TAS2R38, RET, SHH, TGFBR1, CCDC6, ALDH1A1, APC, FAS, BAX, CCND1, CCNB1, CYP1A1, CYP2B6, CYP2D6, DMPK, DSG2, XRCC6,
GAS1, GC, GPC3, GLB1, GSTM1, GSTT1, HLA-DRB1, HTC2, IFI27, KRT14, MC1R, MAP3K1, MKI67, MMP3, MYC, NCAM1, NF1, PI3, PSMD9, PTPN3, SLC2A1, SLC2A3, SUMO3, SUMO2, STK11,
TAC1, TACR1, XRS, BAP1, TP63, LATS1, ZMPSTE24, ZNRD2, PDPN, DCTN6, HPSE, TMED7, RAB23, MIB1, ZFHX4, TICAM2, TMED7-TICAM2, LOC110806263, H3P23

Disease: Basal Cell Nevus Syndrome
UMLS: C0004779
